Transcription factor: IXR1 (DNA-binding transcription repressor IXR1)
Organism: Saccharomyces cerevisiae
Source: TFLink, small- and large-scale evidence

Targets (1992):
AAC1, AAD10, AAD15, AAD16, AAD3, AAH1, AAT1, ABF1, ABF2, ABM1, ACA1, ACB1, ACF4, ACH1, ACK1, ACO1, ACS1, ACT1, ADA2, ADD66, ADE12, ADE2, ADE3, ADE5, ADH1,
ADH2, ADH3, ADH5, ADH7, ADI1, ADK1, ADK2, ADO1, ADY2, ADY3, ADY4, AGA1, AGA2, AGP1, AGP2, AHC1, AHP1, AIF1, AIM14, AIM20, AIM23, AIM25, AIM26, AIM3, AIM33,
AIM44, AIM46, AIM7, AIM9, AIR1, ALB1, ALD2, ALD3, ALD4, ALD5, ALD6, ALE1, ALG14, ALG2, ALG5, ALG6, ALG9, ALP1, ALR1, AMD2, AME1, AMN1, ANB1, ANP1, ANS1,
ANT1, APD1, APE1, APE2, APE3, APJ1, APL5, APM2, APM3, APS2, APS3, APT2, AQR1, AQY1, AQY2, ARC18, ARE1, ARG1, ARG4, ARG5, ARG7, ARG80, ARG81, ARG82, ARL1,
ARL3, ARN2, ARO10, ARO4, ARO7, ARO8, ARO80, ARO9, ARP6, ARR1, ARR2, ART10, ARX1, ASF1, ASG1, ASK1, ASN1, ASN2, ASP1, ASR1, AST1, AST2, ATC1, ATE1, ATF1,
ATF2, ATG10, ATG12, ATG13, ATG14, ATG15, ATG18, ATG22, ATG23, ATG27, ATG3, ATG31, ATG33, ATG39, ATG4, ATG40, ATO3, ATP23, ATP3, ATS1, AUA1, AUS1, AVT1, AVT2, AVT4,
AVT6, AVT7, AXL1, AXL2, AYT1, AZR1, BAP3, BAR1, BAT1, BBP1, BCH1, BDF2, BDH1, BDH2, BDP1, BDS1, BEM4, BET2, BET5, BIO2, BIO3, BIO4, BIO5, BIT2, BLI1,
BMS1, BMT6, BNA3, BNA5, BNA6, BNS1, BOI2, BOL1, BOL2, BOP2, BOP3, BPH1, BRE1, BRE4, BRN1, BRO1, BRR6, BRX1, BSC1, BSD2, BTT1, BUB1, BUB3, BUD16, BUD17,
BUD2, BUD26, BUD27, BUD31, BUD32, BUD6, BUD7, BUD8, BUL1, CAF16, CAJ1, CAK1, CAN1, CAP1, CAP2, CAR2, CAT2, CAT5, CAX4, CBC2, CBF2, CBK1, CBP3, CBP4, CBP6,
CBS2, CBT1, CCR4, CCW12, CCZ1, CDA1, CDA2, CDC10, CDC13, CDC19, CDC21, CDC23, CDC28, CDC33, CDC4, CDC40, CDC43, CDC45, CDC48, CDC50, CDC55, CDC8, CDD1, CDS1, CEF1,
CFT1, CGR1, CHL4, CHO1, CHS1, CHS6, CIN1, CIN2, CIR1, CIT1, CKB2, CKS1, CLA4, CLB1, CLB5, CLC1, CLN1, CLN3, CLU1, CMK1, CMR1, CNA1, COF1, COG3, COG4,
COQ10, COQ8, COQ9, COS1, COS111, COS2, COS3, COS6, COS7, COS8, COX11, COX15, COX17, COX5A, COX5B, COX7, COX8, COX9, CPA1, CPD1, CPR1, CPR2, CPR4, CPS1, CQD2,
CRC1, CRF1, CRH1, CRN1, CRP1, CRR1, CRS5, CSE4, CSI1, CSI2, CSM2, CSM3, CTA1, CTF3, CTF8, CTH1, CTP1, CTS1, CTS2, CTT1, CUE4, CUE5, CUP1-1, CUP1-2, CUP9,
CUR1, CUS1, CUZ1, CWC15, CWC2, CWH43, CWP1, CWP2, CYB5, CYC7, CYC8, CYS3, CYS4, CYT1, CYT2, DAD1, DAD2, DAK1, DAK2, DAL2, DAL5, DAL81, DAN1, DAN4, DAP2,
DAT1, DBF2, DBP1, DBP6, DBP7, DBP8, DBP9, DCI1, DCN1, DCP1, DCS1, DCS2, DCV1, DDI2, DDI3, DDP1, DDR2, DDR48, DED1, DED81, DEF1, DEP1, DFG16, DFM1, DHR2,
DIC1, DID4, DIF1, DIP5, DIT1, DLD3, DMA1, DML1, DNA2, DNF2, DON1, DPB11, DPB2, DPB3, DPH6, DPL1, DPP1, DRE2, DRN1, DSD1, DSE2, DSE3, DSF1, DSF2, DSK2,
DSS4, DUO1, DUR3, DUS1, DXO1, DYN2, DYS1, EAF1, EAF6, EBP2, ECM1, ECM10, ECM11, ECM13, ECM15, ECM18, ECM22, ECM23, ECM32, ECM38, ECM4, ECM5, ECM7, ECM8, ECT1,
EDC1, EEB1, EFB1, EFM4, EFT1, EGD1, ELC1, ELG1, ELO1, ELP4, ELP6, EMG1, EMP46, ENB1, ENO1, ENO2, ENP1, ENT4, ENT5, ENV11, ENV7, ENV9, EPS1, EPT1, ERC1,
ERD1, ERG10, ERG11, ERG24, ERG25, ERG28, ERG3, ERG4, ERG5, ERO1, ERP2, ERP4, ERR1, ERR2, ERR3, ERV1, ESC8, ESL2, EST1, EST3, ETR1, EXG1, EXO1, EXO5, FAA1,
FAA3, FAR10, FAR11, FBP1, FCF1, FCF2, FCP1, FCY2, FEN2, FES1, FET4, FET5, FIG1, FIG2, FIG4, FIT1, FIT2, FIT3, FKS1, FKS3, FLC1, FLO1, FLO10, FLO5, FLO9,
FLR1, FLX1, FMP16, FMP27, FMP30, FMP33, FMP40, FMP42, FMP46, FMP48, FMT1, FOX2, FPK1, FPS1, FRD1, FRE4, FRE5, FRE6, FRE7, FRK1, FRM2, FRQ1, FRS1, FRS2, FSF1,
FTR1, FUI1, FUN12, FUN14, FUS3, FYV7, FYV8, FZF1, GAC1, GAL1, GAL11, GAL2, GAL4, GAL80, GAL83, GAS2, GAT1, GAT2, GBP2, GCN1, GCN20, GCN3, GCR1, GCR2, GCV1,
GCV2, GCV3, GCY1, GDH1, GDH3, GEA2, GEP3, GET4, GEX2, GFD2, GGC1, GID7, GID8, GIM4, GIM5, GIN4, GIP2, GIP3, GLC3, GLG1, GLG2, GLK1, GLN1, GLO1, GLO4,
GLT1, GLY1, GMH1, GNA1, GND2, GOS1, GPA1, GPA2, GPD2, GPH1, GPI10, GPI13, GPI14, GPM1, GPM2, GPM3, GPN2, GPN3, GPP2, GPT2, GPX1, GPX2, GRE1, GRE3, GRX1,
GRX2, GRX6, GRX7, GRX8, GSF2, GSH1, GSP2, GSY1, GSY2, GTB1, GTT1, GTT3, GUF1, GUP2, GUT2, GYL1, GYP5, GYP8, HAA1, HAP1, HAP2, HAP3, HAP4, HAT1, HAT2,
HBS1, HCA4, HCM1, HDA2, HDA3, HEF3, HEL1, HEL2, HEM12, HEM13, HEM15, HEM25, HEM3, HER1, HES1, HFI1, HHF1, HIP1, HIR2, HIS1, HIS4, HIS7, HLJ1, HLR1, HMG1,
HMRA2, HMS1, HMS2, HMT1, HMX1, HNT2, HO, HOG1, HOM3, HOM6, HOP1, HOR7, HOS1, HPC2, HPF1, HRI1, HRP1, HSL7, HSP12, HSP150, HSP26, HSP30, HSP32, HSP33, HSP78,
HST2, HST3, HTA1, HTA2, HTL1, HUA1, HUA2, HUL4, HVG1, HXK1, HXK2, HXT1, HXT11, HXT13, HXT17, HXT2, HXT3, HXT4, HXT5, HXT7, HYP2, HYR1, IBD2, ICE2, ICL2,
ICP55, ICS2, ICS3, ICY1, IDH1, IDP2, IDP3, IES1, IES2, IES5, IFH1, IGD1, IGO1, IKI1, IKI3, ILM1, ILV2, ILV3, ILV5, ILV6, IMA2, IMA3, IMA4, IMA5, IMD2,
IMD3, IMD4, IME1, IME2, IME4, IML2, INH1, INO80, INP2, INP53, IOC2, IOC4, IPI1, IPI3, IPL1, IPP1, IQG1, IRA2, IRC10, IRC19, IRC20, IRC5, IRC7, IRC8, ISC1,
ISF1, ISM1, IST1, ISW2, ITR2, IXR1, IZH1, IZH2, IZH4, JEN1, JHD1, JHD2, JIP5, JJJ2, JLP1, KAP122, KAR1, KAR2, KDX1, KEG1, KEL2, KES1, KGD1, KGD2, KGD4,
KHA1, KIC1, KIN1, KIN2, KIN28, KIN4, KIP2, KKQ8, KRE5, KRS1, KSS1, KTR2, KTR4, LAG1, LAG2, LAM1, LAM5, LAP2, LAS17, LAS21, LAT1, LCB2, LCB4, LCB5, LDB18,
LDH1, LDS1, LDS2, LEE1, LEU1, LEU3, LEU4, LEU9, LGE1, LIA1, LIN1, LIP1, LOH1, LPD1, LPX1, LRO1, LRP1, LSB6, LSC2, LSM5, LSM7, LSP1, LST4, LTE1, LTP1,
LYP1, LYS1, LYS14, LYS20, LYS21, LYS9, MAD1, MAD2, MAD3, MAE1, MAK3, MAK32, MAL12, MAL13, MAL31, MAL32, MAM3, MAP1, MAS2, MATALPHA2, MBB1, MBR1, MCH4, MCH5, MCM1,
MCM16, MCM22, MCM3, MCR1, MDH2, MDJ2, MDS3, MDY2, MEF2, MEP1, MEP2, MEP3, MES1, MET1, MET10, MET14, MET16, MET2, MET22, MET28, MET3, MET31, MET32, MET5, MF(ALPHA)1,
MFA1, MFA2, MGA1, MGE1, MHP1, MHR1, MHT1, MIC12, MIC19, MIC26, MID2, MIF2, MIG1, MIG2, MIG3, MIM1, MIR1, MIX14, MIX23, MKS1, MLS1, MMF1, MMS22, MMT1, MMT2,
MND2, MNL1, MNN11, MNN5, MOT1, MOT3, MPD2, MPH2, MPH3, MPS2, MPT5, MRC1, MRH1, MRH4, MRM1, MRM2, MRN1, MRP10, MRP2, MRP49, MRP7, MRPL1, MRPL15, MRPL17, MRPL24,
MRPL32, MRPL35, MRPL36, MRPL37, MRPL39, MRPL4, MRPL49, MRPL7, MRPL8, MRS3, MRS4, MRS6, MRX1, MRX11, MRX12, MRX6, MRX7, MRX8, MSA1, MSA2, MSB2, MSB3, MSC1, MSC2, MSC7,
MSF1, MSI1, MSL5, MSN1, MSN4, MSS1, MSS18, MSS2, MST27, MTC5, MTC6, MTF1, MTG1, MTH1, MTM1, MTO1, MTQ2, MUB1, MUD1, MUD2, MUM2, MUM3, MUP1, MUP3, MVP1,
MXR1, MYO3, MYO5, MZM1, NAB2, NAB3, NAM2, NAM7, NAM9, NAS6, NAT4, NAT5, NBL1, NCE102, NCP1, NCS6, NDD1, NDE1, NDE2, NDJ1, NEJ1, NEM1, NET1, NFS1, NGR1,
NHA1, NHP6B, NIC96, NIP7, NIS1, NIT1, NIT2, NMA1, NMD2, NMD3, NOC3, NOP1, NOP12, NOP2, NOP4, NOP53, NOP7, NOT5, NPC2, NPP2, NPR1, NPY1, NQM1, NRG1, NRG2,
NRM1, NRT1, NSA1, NSE3, NSE5, NSR1, NTG2, NUP100, NUP120, NUP42, NUP49, NUP82, NUP84, NUR1, NUT2, NYV1, OAC1, OCH1, ODC1, OLA1, OLE1, OM14, OPI1, OPI3, OPT1,
OPT2, OPY1, ORC5, ORM1, ORT1, OXA1, OYE3, PAC11, PAH1, PAI3, PAM1, PAN2, PAU1, PAU10, PAU11, PAU12, PAU13, PAU14, PAU15, PAU16, PAU18, PAU19, PAU2, PAU21, PAU22,
PAU3, PAU5, PAU7, PAU8, PAU9, PBI2, PBN1, PBP1, PBP4, PCD1, PCF11, PCH2, PCK1, PCL10, PCL7, PDA1, PDC2, PDC5, PDC6, PDI1, PDR1, PDR12, PDR17, PDR5, PEA2,
PEP4, PES4, PET100, PET111, PET130, PET18, PET191, PET309, PET494, PET8, PET9, PEX12, PEX19, PEX25, PEX27, PEX28, PEX29, PEX32, PEX6, PEX8, PFA4, PFK2, PFK26, PFY1, PGD1,
PGM1, PGS1, PHA2, PHB2, PHD1, PHM6, PHM7, PHM8, PHO11, PHO12, PHO23, PHO5, PHO8, PHO80, PHO81, PHO84, PHO87, PHO89, PHO90, PHS1, PIC2, PIG1, PIG2, PIL1, PIP2,
PIR1, PIR3, PKH2, PKP1, PKP2, PLB1, PLB2, PLB3, PLM2, PMA1, PMC1, PMD1, PML39, PMT2, PMT3, PNC1, PNP1, PNS1, POG1, POL3, POL30, POL4, POM34, POP1, POP2,
POP3, POP8, POR2, PPA2, PPE1, PPM1, PPS1, PPX1, PRC1, PRE10, PRE7, PRI1, PRI2, PRM1, PRM10, PRM15, PRM4, PRM7, PRP11, PRP16, PRP19, PRP2, PRP31, PRP38, PRP40,
PRP5, PRP6, PRP9, PRR1, PRS1, PRS3, PRX1, PRY1, PRY2, PRY3, PSA1, PSD1, PSK2, PSO2, PSR1, PSR2, PST2, PTA1, PTC6, PTK2, PTP3, PTR2, PUF3, PUN1, PUP1,
PUS2, PUS5, PUS9, PUT1, PUT3, PUT4, PYC1, PYK2, QCR8, QDR2, QDR3, RAD2, RAD28, RAD3, RAD34, RAD4, RAD51, RAD52, RAD54, RAD57, RAD9, RAS1, RAS2, RAX2, RBG2,
RBL2, RCF1, RCK1, RCL1, RCN1, RCR1, RDI1, RDL2, RDR1, RDS1, RDS2, REA1, REC104, REC114, RED1, REE1, REG2, REH1, REI1, RFA1, RFC1, RFC4, RFU1, RGA1, RGD2,
RGI2, RGS2, RGT1, RGT2, RHO2, RHO3, RIB3, RIC1, RIM101, RIM11, RIM4, RIM8, RIM9, RIP1, RIX7, RKI1, RKM3, RKM5, RLM1, RMA1, RMD6, RME1, RMR1, RNR1, RNR3,
RNR4, RNY1, ROG3, ROT2, ROX1, ROY1, RPA14, RPA49, RPB11, RPC19, RPC82, RPD3, RPH1, RPI1, RPL11A, RPL12B, RPL14A, RPL14B, RPL15A, RPL16A, RPL17A, RPL17B, RPL19A, RPL19B, RPL1B,
RPL22A, RPL22B, RPL23A, RPL23B, RPL25, RPL26B, RPL27B, RPL29, RPL30, RPL31B, RPL33B, RPL6A, RPL6B, RPL7A, RPL7B, RPM2, RPN14, RPN3, RPN8, RPO26, RPP0, RPS0A, RPS10B, RPS11A, RPS11B,
RPS12, RPS14B, RPS16A, RPS16B, RPS18A, RPS18B, RPS1B, RPS2, RPS20, RPS22A, RPS22B, RPS23B, RPS24B, RPS25B, RPS27A, RPS29A, RPS31, RPS5, RPS6A, RPS8B, RPS9A, RPS9B, RPT1, RRD2, RRF1,
RRG7, RRG8, RRG9, RRN3, RRN6, RRN7, RRP3, RRP43, RRP45, RRP46, RRP7, RRS1, RRT13, RRT5, RRT8, RSA1, RSA4, RSB1, RSC2, RSC3, RSF1, RSF2, RSM10, RSM23, RSM26,
RSN1, RSP5, RTC1, RTC2, RTC3, RTC4, RTC5, RTC6, RTF1, RTG1, RTN2, RTS2, RTS3, RTT10, RTT107, RTT109, RUB1, RVS167, RXT3, SAH1, SAM1, SAM2, SAM3, SAM35, SAM37,
SAM4, SAM50, SAP1, SAP185, SAS5, SAY1, SBP1, SCD5, SCD6, SCJ1, SCM4, SCP1, SCS3, SCS7, SCT1, SCW11, SCW4, SCY1, SDC1, SDH2, SDH5, SDS23, SEC10, SEC13, SEC15,
SEC22, SEC24, SEC59, SEC6, SEC62, SED1, SEG1, SEN15, SEN2, SEN54, SEO1, SER3, SER33, SET3, SET4, SET5, SFB2, SFC1, SFG1, SFK1, SFP1, SFT1, SFT2, SGF11, SGF73,
SGM1, SGT2, SHB17, SHE3, SHE4, SHG1, SHH3, SHH4, SHU2, SHY1, SIA1, SIM1, SIN3, SIP18, SIP4, SIR1, SIT1, SIW14, SKG1, SKG6, SKI2, SKI3, SKM1, SKN7, SKS1,
SKT5, SLC1, SLD2, SLD3, SLH1, SLK19, SLM1, SLM2, SLN1, SLO1, SMA2, SMB1, SMC2, SMC3, SMD2, SMD3, SMF2, SMF3, SMI1, SMM1, SMP1, SNA2, SNA3, SNA4, SNF1,
SNF11, SNF2, SNF5, SNF6, SNF8, SNG1, SNL1, SNM1, SNO4, SNP1, SNX3, SNX41, SNZ2, SOD1, SOD2, SOG2, SOK1, SOK2, SOL3, SOL4, SOR2, SPA2, SPC105, SPC110, SPC19,
SPC98, SPE3, SPG1, SPH1, SPI1, SPL2, SPO1, SPO12, SPO20, SPO22, SPO23, SPO73, SPO77, SPP2, SPR6, SPS100, SPS4, SPT14, SPT20, SPT6, SPT8, SQS1, SRB5, SRD1, SRL4,
SRN2, SRP1, SRP40, SRP72, SRT1, SRV2, SSA2, SSA3, SSA4, SSB1, SSB2, SSC1, SSD1, SSE1, SSE2, SSH4, SSN3, SSP1, SSQ1, SSS1, SST2, SSU1, SSU72, STB2, STB5,
STE11, STE2, STE24, STE4, STE5, STE6, STF2, STL1, STM1, STN1, STO1, STP2, STP4, STR3, STT4, SUB1, SUC2, SUE1, SUL1, SUL2, SUR1, SUT2, SVL3, SVP26, SVS1,
SWC3, SWD3, SWI1, SWR1, SWS2, SYG1, SYN8, TAF12, TAF7, TAH18, TAM41, TAO3, TAT1, TAT2, TAX4, TBS1, TCA17, TCB1, TCB3, TCD2, TDA10, TDA11, TDA2, TDA4, TDA5,
TDA6, TDA8, TDA9, TDH1, TDH2, TDH3, TEA1, TEC1, TEL2, TEM1, TEN1, TES1, TFA2, TFB2, TFB3, TFB4, TFC7, TFS1, TGL1, TGL2, TGS1, THG1, THI11, THI12, THI13,
THI22, THI5, THI6, THI7, THI72, THI80, THO1, THO2, THP2, TIF11, TIF4632, TIM21, TIP1, TIP20, TIR1, TIR3, TIR4, TKL1, TKL2, TLD1, TLG1, TMA10, TMA16, TMT1, TNA1,
TOD6, TOF2, TOK1, TOM6, TOP2, TOP3, TOR2, TOS1, TOS2, TOS3, TOS6, TOS8, TPK3, TPO1, TPO2, TPO4, TPS2, TPT1, TRA1, TRE1, TRE2, TRF5, TRK1, TRK2, TRL1,
TRM44, TRM5, TRM732, TRM82, TRP2, TRR2, TRS130, TRS31, TRS85, TRX1, TRX2, TRZ1, TSA1, TSA2, TSC10, TSC11, TSL1, TSR2, TUL1, TUM1, TUP1, TVP23, TY1A-A, TY1A-BL, TY1A-BR,
TY1A-DR1, TY1A-DR2, TY1A-DR3, TY1A-DR4, TY1A-DR5, TY1A-DR6, TY1A-ER1, TY1A-ER2, TY1A-GR1, TY1A-GR2, TY1A-GR3, TY1A-H, TY1A-JR1, TY1A-JR2, TY1A-LR2, TY1A-LR3, TY1A-LR4, TY1A-ML1, TY1A-ML2, TY1A-MR1, TY1A-MR2, TY1A-NL1, TY1A-NL2, TY1A-OL, TY1A-OR,
TY1A-PL, TY1A-PR1, TY1A-PR2, TY1A-PR3, TY1B-A, TY1B-BR, TY1B-DR1, TY1B-DR3, TY1B-DR4, TY1B-DR5, TY1B-DR6, TY1B-ER1, TY1B-ER2, TY1B-GR1, TY1B-GR2, TY1B-GR3, TY1B-H, TY1B-JR1, TY1B-JR2, TY1B-LR1, TY1B-LR2, TY1B-LR3, TY1B-ML1, TY1B-ML2, TY1B-MR1,
TY1B-MR2, TY1B-NL2, TY1B-OL, TY1B-OR, TY1B-PL, TY1B-PR1, TY1B-PR2, TY1B-PR3, TY2A-B, TY2A-C, TY2A-DR1, TY2A-DR2, TY2A-DR3, TY2A-F, TY2A-GR2, TY2A-LR1, TY2A-OR1, TY2A-OR2, TY2B-B, TY2B-C, TY2B-DR1, TY2B-DR2, TY2B-DR3, TY2B-F, TY2B-GR2,
TY2B-LR1, TY2B-OR1, TY2B-OR2, TY3A-G, TY3B-G, TY3B-I, TYE7, TYR1, TYW1, TYW3, UAF30, UBA1, UBA2, UBA4, UBC7, UBC9, UBI4, UBP10, UBP11, UBP15, UBP2, UBP3, UBP5, UBP6, UBP9,
UBX2, UBX6, UFD4, UFE1, UGA1, UGP1, UIP4, ULA1, ULS1, UME6, UPF3, UPS1, UPS2, UPS3, URA10, URA8, URN1, USO1, USV1, UTH1, UTP11, UTP13, UTP18, UTP20, UTP9,
UTR2, UTR4, UTR5, VAB2, VAC7, VAS1, VBA1, VEL1, VHR1, VHR2, VHS1, VHT1, VID27, VID30, VIK1, VMA21, VMA22, VMA7, VMA8, VNX1, VPH1, VPS1, VPS17, VPS20, VPS30,
VPS35, VPS45, VPS5, VPS51, VPS52, VPS54, VPS55, VPS64, VPS65, VPS71, VPS72, VPS73, VPS8, VTA1, VTC2, VTC3, VTH1, VTS1, WRS1, WSC2, WSC3, WSC4, WTM2, XKS1, XRN1,
XRS2, XYL2, YAE1, YAK1, YAP5, YAR1, YAT1, YAT2, YBT1, YCG1, YCH1, YCK2, YCK3, YCP4, YCT1, YDC1, YEA4, YEA6, YET2, YET3, YFH7, YFT2, YGP1, YHB1, YHC3,
YHI9, YHK8, YHM2, YHP1, YIG1, YIM1, YIP5, YJU2, YKE2, YKE4, YKT6, YLH47, YMC2, YMR1, YOR1, YPI1, YPR1, YPS1, YPS3, YPS6, YPT10, YPT11, YPT32, YRB1, YRB30,
YRF1-2, YRF1-5, YRO2, YSA1, YSC83, YSP3, YSR3, YSW1, YTM1, YUH1, YUR1, ZAP1, ZDS1, ZEO1, ZIP1, ZPS1, ZRT1
